Organism: Homo sapiens
Source: ChEA3 tissue library, cervix
Content: genes co-expressed with the factor in samples of this tissue

Co-expressed genes (300):
ZNF451, SMIM18, RGPD8, CEP295, RP11-203I2.2, ALG10B, USP34, MRE11, SCAI, TOR1AIP2, PUS7L, ZNF460, ATAD5, RBM15, KDM5A, ATM, ERCC6L2, PDE4D, MON2, DMXL1, RP11-575G13.2, FANCB, SMCHD1, GK5, MPHOSPH9,
ARGFXP2, RP11-337A23.5, RP11-1070B7.3, PTPN4, TAF1D, KNTC1, ZNF655, MCM8, RPEP4, KATNBL1P3, BRWD1, PHIP, ZDBF2, TRAPPC3L, AC092881.1, TUT4, ZGRF1, BIRC6, GDAP2, RP11-737O24.3, SREK1, ZNF780A, NAA25, DNAJB7, VPS13A,
RP11-477E3.2, RP11-475E11.2, ATR, ETAA1, RP11-568G11.4, RANBP17, RP11-578F21.1, CREBZF, RBM12B, SRSF10, MKLN1, PTCD3, DNA2, S100PBP, ZNF224, RP11-317B17.4, VWDE, ARID2, TTC14, ZBTB37, SECISBP2, TRPM7, TAS2R50, INVS, DPP8,
RP11-474D14.2, ANKRD36, PANK3, SHC4, MDM4, TAS2R3, KCTD4, TARBP1, AC024560.3, CEP97, SHPRH, RP11-278C7.2, HSPA8P19, WEE1, SCO1, ZNF562, RLIM, SLC25A36, MLH3, RP11-210N13.1, RNF138P1, TAS2R31, UGGT2, WDR11, NUDT13,
TIGD1, EFHC1, CEP95, PHF3, SPICE1, RP1-315G1.1, CCT6A3P, FAM76B, ZC3H11A, PMS2P3, ANAPC1P1, B4GALNT2, CCDC144BP, BTAF1, ZBED5, PSMD10P1, RICTOR, EIF3FP1, NHLRC2, POFUT3, PHLDB2, OR7E162P, CCT6A2P, SMAD2, HERC4,
NXNL2, TRNT1, PEX1, UBE2FP3, EIF4A2, RP11-289A15.1, RIF1, HMGB3P14, PDE10A, POLQ, TAS2R15P, PIK3C2A, APOL4, RP11-556O9.4, SLF1, ANAPC5, SDHCP3, RGR, DMTF1, RP11-557J10.3, SCML1, MTO1, ALMS1, UBE2V2P4, CDC42P1,
MED17, UBR5, TAS2R64P, AGO3, RANBP2, RP11-493E3.1, AC083875.2, RGPD6, TMEM161B, C1GALT1P1, PRKDC, THOC1, PCF11, IMMP1LP1, FBXL4, RP11-107K17.2, WHAMMP2, DCAF13P3, ZBTB11, RP11-406H23.5, ZNF714, SCAF11, TAS2R4, CEP350, ANGEL2,
ANKRD20A8P, TAS2R19, VCPIP1, ASPM, CCNJP2, ASH1L, DENND4C, ZNF37BP, YTHDC2, METTL21AP1, RP1-39G22.4, RP11-343C2.10, UBR2, SENP6, TAS2R20, AVL9, REV1, PAXBP1, TAS2R18P, SMARCE1P1, TUBB4BP2, USP24, BDP1, RP1-224A6.8, ZNF621,
RP11-72B4.2, RP11-365O16.5, DOP1A, AHSA2P, ZNF644, NF1, CLHC1, C12orf76, ZFX, SLC4A7, ANAPC10P1, AC069063.2, GEN1, VMP1, ANKRD36C, SLC25A14P1, UBN2, ZNF507, RP11-479F13.1, TLL1, ECPAS, PPIHP1, NANOGP1, ERVFRD-1, SETD6,
HNRNPH1, ZNF300, RP11-123N4.4, RP11-674I16.1, RP11-392O18.2, CCDC169, PRTG, HMGB3P21, SNX13, RP11-345I18.4, RALGAPA1, RBM39, RP11-56B16.1, SEPTIN14P12, NUFIP2, ANKRD10, NUP155, TBC1D8, HECTD2, TMC2, BLTP1, AKAP9, PCNX1, GCFC2, CHP2,
SPG11, CRYZP1, CEP152, NR2C1, NFX1, FAM217A, REV3L, MGA, ZYG11A, RP3-415N12.1, ANAPC1, FRA10AC1, GADL1, PTAR1, ATP5PBP1, PPP1R15B, SF3B1, FAM149B1, SLC35F5, GAPVD1, FTH1P24, RP11-445J14.1, DDHD1, CLN5, RP11-613C6.4,
RP13-1056D16.2, CLASP2, RP11-192M23.1, DOCK5, ZNF587B, RNF169, PTBP2, RP11-562A8.1, N4BP2L2, YAF2, AFG2A, KIAA0825, RP11-613F22.6, PRPF39, SLC16A4, RP11-2H8.4, ZNF791, GVQW1, MBTD1, USP45, RP11-792A8.1, ENTPD4, NHS, LTN1, AHCTF1

Transcription factor: ZBED6 (zinc finger BED-type containing 6)
